Gene set: transition metal ion binding
Species: Homo sapiens
Database: Harmonizome dataset GO Molecular Function Annotations 2015
Description: Interacting selectively and non-covalently with a transition metal ions; a transition metal is an element whose atom has an incomplete d-subshell of extranuclear electrons, or which gives rise to a cation or cations with an incomplete d-subshell. Transition metals often have more than one valency state. Biologically relevant transition metals include vanadium, manganese, iron, copper, cobalt, nickel, molybdenum and silver. (Gene Ontology, GO_0046914)
Link: http://amigo.geneontology.org/amigo/term/GO:0046914
Set type: molecular function

Genes (1407):
AARS1, AARS2, ABL1, ABL2, ABLIM1, ABLIM2, ABLIM3, ACAP1, ACAP2, ACAP3, ACE, ACE2, ACO2, ACP5, ACR, ADA, ADA2, ADAM10, ADAM11, ADAM12, ADAM15, ADAM17, ADAM18, ADAM19, ADAM2,
ADAM20, ADAM21, ADAM22, ADAM23, ADAM28, ADAM29, ADAM30, ADAM32, ADAM33, ADAM7, ADAM8, ADAM9, ADAMDEC1, ADAMTS1, ADAMTS10, ADAMTS12, ADAMTS13, ADAMTS14, ADAMTS15, ADAMTS16, ADAMTS17, ADAMTS18, ADAMTS19, ADAMTS2, ADAMTS20,
ADAMTS3, ADAMTS4, ADAMTS5, ADAMTS6, ADAMTS7, ADAMTS8, ADAMTS9, ADAMTSL1, ADAMTSL2, ADAMTSL3, ADAMTSL5, ADAP1, ADAP2, ADAT2, ADAT3, ADCY10, ADGB, ADH1A, ADH1B, ADH1C, ADH4, ADH5, ADH6, ADH7, ADI1,
AEBP1, AFG3L2, AGAP1, AGAP11, AGAP2, AGAP3, AGAP4, AGAP5, AGAP6, AGAP7P, AGAP9, AGBL1, AGBL2, AGBL3, AGBL4, AGBL5, AGFG1, AGFG2, AGMO, AGTPBP1, AICDA, AIRE, AJUBA, AKAP8, ALAD,
ALB, ALKBH1, ALKBH2, ALKBH3, ALKBH8, ALOX12, ALOX12B, ALOX15, ALOX15B, ALOX5, ALOXE3, ALPI, ALPP, AMFR, AMZ1, AMZ2, ANAPC11, ANG, ANKIB1, ANPEP, AOC1, AOC2, AOC3, AOPEP, AOX1,
APEX2, APIP, APLP1, APLP2, APOBEC1, APOBEC2, APOBEC3B, APOBEC3C, APOBEC3F, APOBEC3G, APOBEC3H, APOBEC4, APP, AR, ARAP1, ARAP2, ARAP3, ARFGAP1, ARFGAP2, ARFGAP3, ARG1, ARHGEF2, ARIH1, ARIH2, ARK2C,
ASAP1, ASAP2, ASAP3, ASH1L, ASTL, ATOX1, ATP7A, ATP7B, ATRX, ATXN7L3, B4GALT1, B4GALT7, BARD1, BAZ1A, BAZ1B, BAZ2A, BAZ2B, BBOX1, BFAR, BHMT, BHMT2, BIRC2, BIRC3, BIRC7, BIRC8,
BKGD, BLVRA, BMP1, BPTF, BRAP, BRCA1, BRD1, BRF1, BRF2, BRPF1, BRPF3, BSPRY, CA1, CA12, CA13, CA2, CA3, CA4, CA5A, CA5B, CA6, CA7, CA8, CA9, CAD,
CALB1, CALR, CAPN15, CBL, CBLB, CBLC, CBLL1, CBLL2, CCNB1IP1, CCS, CD4, CDA, CDADC1, CDIPT, CDO1, CGRRF1, CH25H, CHD3, CHD4, CHD5, CHFR, CHMP1A, CHORDC1, CHURC1, CHURC1-FNTB,
CIZ1, CLIP1, CNBP, CNOT4, COMMD1, COMMD3-BMI1, COP1, COX11, COX17, CP, CPA1, CPA2, CPA3, CPA4, CPA5, CPA6, CPB1, CPB2, CPD, CPE, CPM, CPN1, CPO, CPSF4, CPXM1,
CPXM2, CPZ, CREBBP, CRIP1, CRIP2, CRIP3, CRYZ, CRYZL1, CSRP1, CSRP2, CSRP3, CTCF, CUL9, CUTC, CXXC1, CXXC5, CYC1, CYCS, CYGB, CYLD, CYP11A1, CYP11B1, CYP11B2, CYP17A1, CYP19A1,
CYP1A1, CYP1A2, CYP1B1, CYP20A1, CYP21A2, CYP24A1, CYP26A1, CYP26B1, CYP26C1, CYP27A1, CYP27B1, CYP27C1, CYP2A13, CYP2A6, CYP2A7, CYP2B6, CYP2C18, CYP2C19, CYP2C8, CYP2C9, CYP2D6, CYP2E1, CYP2F1, CYP2J2, CYP2R1,
CYP2S1, CYP2U1, CYP2W1, CYP39A1, CYP3A4, CYP3A43, CYP3A5, CYP3A7, CYP46A1, CYP4A11, CYP4A22, CYP4B1, CYP4F11, CYP4F12, CYP4F2, CYP4F22, CYP4F3, CYP4F8, CYP4V2, CYP4X1, CYP4Z1, CYP51A1, CYP7A1, CYP7B1, CYP8B1,
DBF4, DBF4B, DBH, DCP2, DCST1, DCT, DCTD, DDX41, DEF8, DHH, DHX58, DIDO1, DLD, DMD, DNAJC21, DNAJC24, DNLZ, DNMT1, DNPEP, DPEP1, DPF1, DPF2, DPF3, DPP3, DPYS,
DRP2, DTNA, DTNB, DTX1, DTX2, DTX3, DTX3L, DTX4, DUSP12, DYRK2, DYTN, DZANK1, DZIP3, EEA1, EGLN1, EGLN2, EGLN3, EHMT1, EHMT2, ENDOU, ENPEP, ENPP1, ENPP2, EP300, ERAP1,
ERAP2, ERI2, ESR1, ESR2, ESRRA, ESRRB, ESRRG, ETHE1, EWSR1, F5, F8, FA2H, FADS1, FADS2, FADS3, FAM90A1, FANCL, FASN, FAXDC2, FBLIM1, FBXL19, FBXL5, FBXO11, FBXO30, FBXO40,
FBXO43, FDX1, FECH, FEN1, FHL1, FHL2, FHL3, FHL5, FTH1, FTHL17, FTL, FTMT, FTO, FUS, FXN, G2E3, GALNT1, GALNT2, GALNT3, GALT, GATA1, GATA2, GATA3, GATA4, GATA5,
GATA6, GATAD1, GATAD2A, GATAD2B, GCH1, GCM1, GDA, GFI1, GIT1, GIT2, GLI2, GLO1, GLUL, GPC1, GRIN2A, GRIN2B, GSR, GTF2B, HAAO, HAGH, HBB, HBD, HBE1, HBG1, HBG2,
HBM, HBQ1, HBZ, HDAC4, HDAC6, HEPH, HEPHL1, HERC2, HHIP, HIF1AN, HLTF, HMGCL, HNF4A, HNF4G, HRG, IDE, IFIH1, IGHMBP2, IL1A, IMPA1, ING1, ING2, ING3, ING4, ING5,
INTS12, ISCU, ISL1, ISL2, ITGB1BP2, JADE1, JADE2, JADE3, JMJD6, KAT6A, KAT6B, KAT7, KCMF1, KDM1B, KDM2A, KDM2B, KDM3A, KDM4A, KDM4B, KDM4C, KDM5A, KDM5B, KDM5C, KDM5D, KDM7A,
KLF4, KLF7, KMT2A, KMT2B, KMT2C, KMT2D, KMT2E, KNG1, KPNB1, L3MBTL1, L3MBTL2, L3MBTL4, LANCL1, LAP3, LARGE1, LARGE2, LASP1, LCN2, LDB3, LHX1, LHX2, LHX3, LHX4, LHX5, LHX6,
LHX8, LHX9, LIG3, LIMA1, LIMCH1, LIMD1, LIMD2, LIMK1, LIMK2, LIMS1, LIMS2, LIN28A, LIN28B, LMCD1, LMO1, LMO2, LMO3, LMO4, LMO7, LMX1A, LMX1B, LNPEP, LNX1, LNX2, LONRF1,
LONRF2, LONRF3, LOX, LOXL1, LOXL2, LOXL3, LOXL4, LPP, LPXN, LRSAM1, LTA4H, LTF, LTN1, LVRN, MAN2A1, MAN2A2, MAN2B1, MAN2B2, MAN2C1, MAP3K1, MARCHF1, MARCHF10, MARCHF11, MARCHF2, MARCHF3,
MARCHF4, MARCHF5, MARCHF6, MARCHF7, MARCHF8, MARCHF9, MATR3, MB, MBD1, MBTD1, MDM2, MDM4, ME1, MECR, MEFV, MELTF, MEP1A, MEP1B, METTL17, MEX3A, MEX3B, MEX3C, MEX3D, MGRN1, MIB1,
MIB2, MICAL1, MICAL2, MICAL3, MICALL1, MICALL2, MID1, MID2, MIOX, MKRN1, MKRN2, MKRN3, MLLT10, MLLT6, MME, MMEL1, MMP1, MMP10, MMP11, MMP12, MMP13, MMP14, MMP15, MMP16, MMP17,
MMP19, MMP2, MMP20, MMP21, MMP23B, MMP24, MMP25, MMP26, MMP27, MMP28, MMP3, MMP7, MMP8, MMP9, MNAT1, MOCOS, MORC1, MORC2, MORC3, MORC4, MOXD1, MPI, MPPE1, MRE11, MSL2,
MSMO1, MSRB1, MSRB2, MSRB3, MT-CO1, MT-CO2, MT1A, MT1B, MT1E, MT1F, MT1G, MT1H, MT1M, MT1X, MT2A, MT3, MTA1, MTA2, MTA3, MTARC1, MTARC2, MTF2, MTPAP, MTR, MTRR,
MUL1, MYCBP2, MYLIP, MYNN, MYO9B, MYRIP, MYT1, MYT1L, NANOS1, NANOS2, NANOS3, NAPEPLD, NBR1, NDOR1, NEIL1, NEIL2, NEIL3, NEK4, NEURL1, NEURL1B, NEURL3, NFU1, NFX1, NFXL1, NGB,
NHLRC1, NOAZFP, NOS1, NOS2, NOS3, NPEPL1, NPEPPS, NPLOC4, NR1D1, NR1D2, NR1H2, NR1H3, NR1H4, NR1I2, NR1I3, NR2C1, NR2C2, NR2E1, NR2E3, NR2F1, NR2F2, NR2F6, NR3C1, NR3C2, NR4A1,
NR4A2, NR4A3, NR5A1, NR5A2, NR6A1, NRAP, NSD1, NSD2, NSD3, NSMCE1, NSMCE2, NUDT16, NUDT7, NUP153, OBI1, ODR4, OGFOD1, OGFOD2, OGFOD3, OTUD7A, OTUD7B, P2RX1, P2RX2, P2RX4, P2RX7,
P3H1, P3H2, P3H3, P4HA1, P4HA2, P4HA3, P4HTM, PAH, PAM, PAPLN, PAPOLA, PAPPA, PAPPA2, PARK7, PARP1, PCGF1, PCGF2, PCGF3, PCGF5, PCGF6, PCK1, PDF, PDLIM1, PDLIM2, PDLIM3,
PDLIM4, PDLIM5, PDLIM7, PDXK, PDZRN3, PDZRN4, PEG10, PEPD, PEX10, PEX12, PEX2, PGGT1B, PGLYRP1, PGLYRP2, PGLYRP3, PGLYRP4, PGR, PHC1, PHC2, PHC3, PHEX, PHF1, PHF10, PHF11, PHF12,
PHF13, PHF14, PHF19, PHF2, PHF20, PHF20L1, PHF21A, PHF21B, PHF23, PHF3, PHF6, PHF7, PHF8, PHRF1, PIAS1, PIAS2, PIAS3, PIAS4, PIM1, PJA1, PJA2, PLOD1, PLOD2, PLOD3, PML,
PNKD, PNMA3, POLE, POLR1A, POLR1H, POLR2I, POLR2K, POLR2L, POLR3A, POLR3K, POR, PPARA, PPARD, PPARG, PPEF1, PPEF2, PPM1A, PPM1B, PPM1M, PPM1N, PRDM2, PRDM4, PRICKLE1, PRICKLE2, PRICKLE3,
PRICKLE4, PRIMPOL, PRKCA, PRKCB, PRKCG, PRKN, PRNP, PTER, PTGIS, PTGR1, PTGR2, PTGR3, PTPN1, PXN, PYGO1, PYGO2, QPCT, QPCTL, QTRT2, RABGEF1, RABGGTA, RABGGTB, RABIF, RAD18, RAG1,
RAG2, RAI1, RANBP2, RAPSN, RARA, RARB, RARG, RASSF1, RBBP6, RBCK1, RBM10, RBM20, RBM4, RBM4B, RBM5, RBSN, RBX1, RC3H1, RC3H2, RCHY1, RECQL4, RERE, RFFL, RFPL1, RFPL2,
RFPL3, RFPL4A, RFPL4AL1, RFPL4B, RFWD3, RGN, RIGI, RING1, RIOX1, RLF, RLIM, RNF10, RNF103, RNF11, RNF111, RNF112, RNF113A, RNF113B, RNF114, RNF115, RNF121, RNF122, RNF123, RNF125, RNF126,
RNF128, RNF13, RNF130, RNF133, RNF135, RNF138, RNF139, RNF14, RNF141, RNF144A, RNF144B, RNF145, RNF146, RNF148, RNF149, RNF150, RNF151, RNF152, RNF157, RNF166, RNF167, RNF168, RNF169, RNF17, RNF170,
RNF175, RNF180, RNF181, RNF182, RNF183, RNF185, RNF186, RNF187, RNF19A, RNF19B, RNF2, RNF20, RNF207, RNF208, RNF212, RNF212B, RNF213, RNF214, RNF215, RNF216, RNF217, RNF220, RNF222, RNF223, RNF224,
RNF24, RNF25, RNF26, RNF31, RNF32, RNF34, RNF38, RNF39, RNF4, RNF40, RNF41, RNF43, RNF44, RNF5, RNF6, RNF7, RNF8, RNFT1, RNFT2, RNPEP, RNPEPL1, RORA, RORC, RP9, RPH3A,
RPS27, RPS29, RSF1, RSPRY1, RTL3, RTL4, RTN4IP1, RUFY1, RXRA, RXRB, RXRG, RYBP, S100A12, S100A13, S100A3, S100A5, S100A6, S100A7, S100A8, S100A9, S100B, SAMHD1, SC5D, SCAF11, SCD,
SCD5, SCEL, SCO1, SCO2, SEC23A, SEC23B, SEC24A, SEC24B, SEC24C, SEC24D, SETDB1, SETDB2, SETMAR, SF1, SF3A2, SF3A3, SH3RF1, SH3RF2, SH3RF3, SHANK3, SHARPIN, SHH, SHPRH, SIAH1, SIAH2,
SIRT2, SIRT3, SIRT4, SIRT5, SIRT6, SKI, SLC11A2, SLC24A2, SLC30A5, SLC30A8, SLU7, SMAD3, SMAP1, SMAP2, SNAI3, SNCA, SNRPC, SOD1, SOD2, SOD3, SORD, SP110, SP140, SP140L, SPG7,
SQSTM1, SREK1IP1, SRSF7, ST18, SUOX, SUPT4H1, SUV39H1, SUV39H2, SYTL4, SYVN1, TAB2, TAB3, TADA2A, TADA2B, TAF15, TAF2, TAF3, TBXAS1, TCEA1, TCEA2, TCEA3, TCF19, TCF20, TDP2, TES,
TET1, TET2, TEX13A, TF, TGFB1I1, TH, THAP1, THAP11, THRA, THRB, TIMM10, TIMM13, TIMM8B, TIMM9, TK1, TLL1, TLL2, TMEM163, TMLHE, TNFAIP3, TNKS, TNP2, TOP3A, TOPORS, TP53,
TP53I3, TPH1, TPH2, TRAF1, TRAF2, TRAF3, TRAF4, TRAF5, TRAF6, TRAF7, TRAIP, TRHDE, TRIM10, TRIM11, TRIM13, TRIM14, TRIM15, TRIM16, TRIM17, TRIM2, TRIM21, TRIM22, TRIM23, TRIM24, TRIM25,
TRIM26, TRIM27, TRIM28, TRIM29, TRIM3, TRIM31, TRIM32, TRIM33, TRIM34, TRIM35, TRIM36, TRIM37, TRIM38, TRIM39, TRIM4, TRIM40, TRIM41, TRIM42, TRIM43, TRIM43B, TRIM44, TRIM45, TRIM46, TRIM47, TRIM48,
TRIM49, TRIM49B, TRIM49C, TRIM5, TRIM50, TRIM51, TRIM52, TRIM54, TRIM55, TRIM56, TRIM58, TRIM59, TRIM6, TRIM6-TRIM34, TRIM60, TRIM61, TRIM62, TRIM63, TRIM64, TRIM64B, TRIM65, TRIM66, TRIM67, TRIM68, TRIM69,
TRIM7, TRIM71, TRIM72, TRIM73, TRIM74, TRIM77, TRIM8, TRIM9, TRIML1, TRIP4, TRIP6, TRPS1, TTC3, TTF2, TUT4, TUT7, TXNRD2, TYR, TYRP1, TYW1, TYW1B, TYW5, UBOX5, UBR1, UBR2,
UBR3, UBR4, UBR5, UBR7, UHRF1, UHRF2, UNK, UNKL, UPF1, USP13, USP16, USP20, USP22, USP3, USP33, USP39, USP44, USP45, USP49, USP5, USP51, UTRN, VAT1, VAT1L, VDR,
VPS11, VPS29, VPS41, VPS8, WBP4, WDFY1, WRN, WT1, WTIP, XAF1, XDH, XIAP, XPNPEP1, XPNPEP3, XRN2, YAF2, YY1, ZACN, ZBBX, ZBTB32, ZC3HC1, ZCCHC10, ZCCHC12, ZCCHC13, ZCCHC14,
ZCCHC17, ZCCHC18, ZCCHC2, ZCCHC24, ZCCHC3, ZCCHC4, ZCCHC7, ZCCHC8, ZCCHC9, ZCRB1, ZCWPW1, ZCWPW2, ZDBF2, ZDHHC1, ZDHHC11, ZDHHC11B, ZDHHC12, ZDHHC13, ZDHHC14, ZDHHC15, ZDHHC16, ZDHHC17, ZDHHC18, ZDHHC19, ZDHHC2,
ZDHHC20, ZDHHC21, ZDHHC22, ZDHHC23, ZDHHC24, ZDHHC3, ZDHHC4, ZDHHC5, ZDHHC6, ZDHHC7, ZDHHC8, ZDHHC9, ZEB1, ZFAND1, ZFAND2A, ZFAND2B, ZFAND3, ZFAND4, ZFAND5, ZFAND6, ZFHX2, ZFHX3, ZFHX4, ZFP37, ZFPL1,
ZFPM2, ZFR, ZFR2, ZFTRAF1, ZFYVE1, ZFYVE19, ZGLP1, ZGRF1, ZIM2, ZKSCAN5, ZMAT1, ZMAT2, ZMAT3, ZMAT4, ZMAT5, ZMIZ1, ZMIZ2, ZMYM1, ZMYM2, ZMYM3, ZMYM4, ZMYM5, ZMYM6, ZMYND11, ZMYND8,
ZNF117, ZNF146, ZNF184, ZNF185, ZNF195, ZNF2, ZNF205, ZNF207, ZNF208, ZNF212, ZNF214, ZNF22, ZNF24, ZNF253, ZNF257, ZNF276, ZNF282, ZNF3, ZNF318, ZNF326, ZNF331, ZNF34, ZNF346, ZNF385A, ZNF385B,
ZNF385D, ZNF407, ZNF598, ZNF622, ZNF638, ZNF675, ZNF75D, ZNF8, ZNF84, ZNF90, ZNF91, ZNF92, ZNF93, ZNRF1, ZNRF2, ZNRF3, ZNRF4, ZPR1, ZRANB1, ZRANB2, ZRANB3, ZSWIM1, ZSWIM2, ZSWIM3, ZSWIM4,
ZSWIM5, ZSWIM6, ZSWIM7, ZSWIM8, ZYX, ZZEF1, ZZZ3
